Pleurotus sapidus: curated Gene Ontology annotations
Source: UniProt-GOA
Evidence codes: IC inferred by curator; IDA direct assay

linoleate 13S-lipoxygenase activity (molecular function, GO:0016165)
- LOX1 (Manganese lipoxygenase): enables, IDA PMID:34033194

linoleic acid metabolic process (biological process, GO:0043651)
- LOX1: involved in, IC PMID:34033194
